Disease: cephalohematoma
Species: Homo sapiens
Database: DisGeNET, all sources
UMLS: C2237512
Class: Finding

Score 0.1 to 0.3 (7):
- F2 (coagulation factor II, thrombin)
- GP1BA (glycoprotein Ib platelet subunit alpha)
- GP1BB (glycoprotein Ib platelet subunit beta)
- ITGA2 (integrin subunit alpha 2)
- ITGA2B (integrin subunit alpha 2b)
- ITGB3 (integrin subunit beta 3)
- CD109 (CD109 molecule)
